Organism: Homo sapiens
Source: ChEA3, GTEx co-expression library
Content: the 300 genes whose expression follows the factor's most closely across GTEx samples

Co-expressed genes (300):
RIOX2 OTUD6B RRP15 MRPL3 PSMD14 WDR12 NUFIP1 USP14 NAA15 MPHOSPH10 SRFBP1 NIFK PUS7 PNPT1 TSR1 ABCE1 DPH6 FASTKD2 MAK16 NOC3L RPF2 CEP20 COA7 TATDN1 NLN
RNASEH1 PSMA3 INTS13 PET117 GPATCH4 POLR1G MRPL19 WDR43 CCT6A ERCC8 EIF2S1 PNO1 FARSB GTPBP4 ALKBH8 ABCF2 EIF3J PTCD2 BYSL DCUN1D5 KRR1 TXNL1 IPO7 EMG1 WDR3
MIX23 NOP16 METTL2A DUS4L OGFOD1 PSMC2 LARS1 DARS1 WDR89 PSMC6 ZNF485 CCDC43 ESF1 MTERF3 BCCIP TRMT61B HAT1 SLC25A46 UTP15 RRM2B NARS2 AIMP1 ZNF146 SHQ1 DHX29
TBCE VTA1 SMG1P6 TRMT10C POLR1F PRMT5 KICS2 PLAA NOP14 C5orf22 GUF1 UBE3A PSMD11 ANAPC10 OPA1 NOL11 PSMB2 ABRAXAS2 PSMD7 CSNK2A1 PSMA1 TMEM14B TIMM8A RABL3 DDX19A
UBQLN1 BTF3L4 LSM5 APOOL MRPS16 ZNF84 ZNF770 GFM1 NAA25 STRAP ZNG1B CPSF2 NARS1 POLR1A VEZT MRPS35 RPP40 CUL5 CEBPZ SYNCRIP PSMB5 UTP4 SCO1 TFB2M RIOK2
GEMIN2 TIMM23B WDR4 CENPQ CHAC2 CDV3 DHX33 MRPS22 EIF2S2 METTL15 ZCCHC4 PSMD1 MRPS28 ALKBH2 QRSL1 HSPA9 NAA50 FAM86C1P SEH1L C1QBP NUP37 TRNT1 HBS1L PSMD12 MRPL40
PSMA2 METTL2B RRS1 LYRM2 MRPS10 PDAP1 SCFD2 DDX1 CCDC47 ZNF197 RPAP3 TWNK EIF3I DHX37 VRK2 BMS1 RRP9 NOL10 DMAC2L MRPS18C STOML2 KIAA1143 CDC27 MARS2 HMGN3-AS1
AIMP2 SRR AIRIM HGH1 GEMIN5 MNAT1 MTIF2 EPRS1 GART GTPBP10 AFG3L2 EIF3A UTP11 NDUFB2-AS1 NOLC1 TSEN2 PDE12 PLRG1 PRPF18 TSEN15 GTF2H3 KPNA3 SP2-AS1 ASNSD1 ANXA7
AP4E1 LTV1 PSMA7 INTS12 TIMM17A RMDN1 DNAJC24 RBM34 YME1L1 TRMT6 DPH5 KTN1-AS1 SNRPG URB2 UTP23 UTP20 SSBP1 DPH2 RPL7L1 COPS2 MRPS30 EIF2B2 TMEM267 E2F6 SNHG21
KLHL27 ZBTB6 DNTTIP2 VDAC1 L2HGDH MTDH DCAF13 MRPL1 IARS1 ZNF805 KEAP1 NUDT15 UCHL3 MRTO4 HAUS2 TMEM184C UBXN2A COPS8 MRPS27 TSNAX GRSF1 ATIC MRPL58 UEVLD EARS2
PDF KNOP1 RSL1D1 DKC1 UFL1 SNRPD1 GNL3L NUCLEOLIN METAP2 TXNDC9 SNX4 CNOT7 RWDD4 MRPS23 CMSS1 FAM133B PPAT GNL2 ZNF749 ZNF772 HECTD1 SDAD1 MRPL13 UPRT BRCC3
MRM2 MRPL15 USO1 GBE1 LRPPRC ZC3H12C MRPS18B STARD7 ALG11 UCHL5 BOLA2 PCGF6 PAICS GRWD1 DENR WDR77 EFTUD2 RPUSD2 SERBP1 SNRPE KPNA1 PYROXD1 PHF5A PURA ZNF287

Transcription factor: PRMT3 (protein arginine methyltransferase 3)
